Organism: Aspergillus nidulans FGSC A4
Source: Gene Ontology annotations
Aspect: molecular function
Evidence codes: IBA biological aspect of ancestor

Genes annotated directly (1):
- ANIA_03446 (putative TBP interacting domain protein): enables, IBA

GO term: recombinase activator activity
Binds to and increases the activity of a recombinase.
Identifier: GO:0120230
Parent terms: is a enzyme activator activity
